# positive regulation of cell projection organization

Organism: Gallus gallus
Source: Gene Ontology annotations
Aspect: biological process
Evidence codes: IEA electronic annotation

Any process that activates or increases the frequency, rate or extent of the process involved in the formation, arrangement of constituent parts, or disassembly of cell projections.

Genes annotated directly (2):
- PLXNB2 (plexin B2): involved in, IEA
- PROM2 (prominin 2): involved in, IEA

Further genes annotated to more specific terms (139):
- CDH2 (cadherin 2)
- RBX1 (ring-box 1)
- NEURL1 (neuralized E3 ubiquitin protein ligase 1)
- SCARF1 (scavenger receptor class F member 1)
- ANKRD27 (ankyrin repeat domain 27)
- RAB11FIP3 (RAB11 family interacting protein 3)
- OBSL1 (obscurin like 1)
- SETX (senataxin)
- TENM2 (teneurin transmembrane protein 2)
- CHODL (chondrolectin)
- C15orf62 (C15orf62 homolog)
- CCP110 (centriolar coiled-coil protein 110)
- PTK7 (protein tyrosine kinase 7 (inactive))
- PIK3R1 (phosphoinositide-3-kinase regulatory subunit 1)
- SEMA7A (semaphorin 7A)
- SEPTIN9 (septin 9)
- EFNA5 (ephrin A5)
- FNBP1L (formin binding protein 1 like)
- RAC2 (ras-related C3 botulinum toxin substrate 2 (rho family, small GTP binding protein Rac2))
- BMPR2 (bone morphogenetic protein receptor type 2)
- LOC107050775 (epidermal growth factor receptor kinase substrate 8-like protein 3)
- ZNF804A (zinc finger protein 804A)
- RREB1 (ras responsive element binding protein 1)
- SEPTIN7 (septin 7)
- CNTF (ciliary neurotrophic factor)
- ENPP2 (ectonucleotide pyrophosphatase/phosphodiesterase 2)
- MIEN1 (migration and invasion enhancer 1)
- A0A8V0YN14
- RAPGEF2 (Rap guanine nucleotide exchange factor 2)
- CAMK1 (calcium/calmodulin dependent protein kinase I)
- CROCC (ciliary rootlet coiled-coil, rootletin)
- NCKAP1 (NCK associated protein 1)
- MSTN (myostatin)
- MAP6 (microtubule associated protein 6)
- RIPOR2 (RHO family interacting cell polarization regulator 2)
- ANLN (anillin actin binding protein)
- DEF8 (differentially expressed in FDCP 8 homolog)
- SRC (SRC proto-oncogene, non-receptor tyrosine kinase)
- DOCK11 (dedicator of cytokinesis 11)
- TENM1 (teneurin transmembrane protein 1)
- VIL1 (villin 1)
- VIM (vimentin)
- LRRC7 (leucine rich repeat containing 7)
- ISLR2 (immunoglobulin superfamily containing leucine rich repeat 2)
- PTK2B (protein tyrosine kinase 2 beta)
- JUP (junction plakoglobin)
- FES (FES proto-oncogene, tyrosine kinase)
- CUL3 (cullin 3)
- TAPT1 (transmembrane anterior posterior transformation 1)
- KCTD10 (potassium channel tetramerization domain containing 10)
- NTRK1 (neurotrophic receptor tyrosine kinase 1)
- CDC42EP2 (CDC42 effector protein 2)
- GOLGA4 (golgin A4)
- ITGA6 (integrin subunit alpha 6)
- CUX2 (cut like homeobox 2)
- PLXNB3 (plexin B3)
- EPS8L2 (EPS8 like 2)
- TRPV2 (transient receptor potential cation channel subfamily V member 2)
- ALK (ALK receptor tyrosine kinase)
- CDC42EP3 (CDC42 effector protein 3)
- ATOH7 (atonal bHLH transcription factor 7)
- DBN1 (drebrin 1)
- MNS1 (meiosis specific nuclear structural 1)
- A0A8V0XIK0
- TXLNB (taxilin beta)
- RAPGEF1 (Rap guanine nucleotide exchange factor 1)
- ROBO1 (roundabout guidance receptor 1)
- RAB21 (RAB21, member RAS oncogene family)
- BMP5 (bone morphogenetic protein 5)
- ARPC2 (actin related protein 2/3 complex subunit 2)
- PALM (paralemmin)
- ISLR (immunoglobulin superfamily containing leucine rich repeat)
- CAPRIN2 (caprin family member 2)
- SLITRK1 (SLIT and NTRK like family member 1)
- NRP1 (neuropilin 1)
- RAPGEF6 (Rap guanine nucleotide exchange factor 6)
- MYO3B (myosin IIIB)
- PAFAH1B1 (platelet activating factor acetylhydrolase 1b regulatory subunit 1)
- WASF2 (WAS protein family member 2)
- DSCAM (DS cell adhesion molecule)
- RALA (RAS like proto-oncogene A)
- COBL (cordon-bleu WH2 repeat protein)
- PRKD1 (protein kinase D1)
- ABL2 (ABL proto-oncogene 2, non-receptor tyrosine kinase)
- CEP135 (centrosomal protein 135)
- ARF6 (ADP ribosylation factor 6)
- ZFYVE27 (zinc finger FYVE-type containing 27)
- RHOQ (ras homolog family member Q)
- FBXW8 (F-box and WD repeat domain containing 8)
- HRAS (HRas proto-oncogene, GTPase)
- CCDC88A (coiled-coil domain containing 88A)
- KCTD17 (potassium channel tetramerization domain containing 17)
- MYO3A (myosin IIIA)
- ALKAL2 (ALK and LTK ligand 2)
- PRKCI (protein kinase C iota)
- CYFIP1 (cytoplasmic FMR1 interacting protein 1)
- RELN (reelin)
- NCKIPSD (NCK interacting protein with SH3 domain)
- RLTPR (RGD motif, leucine rich repeats, tropomodulin domain and proline-rich containing)
- NTN1 (netrin 1)
- CORO1B (coronin 1B)
- STMN2 (stathmin 2)
- NDEL1 (nudE neurodevelopment protein 1 like 1)
- TNN (tenascin N)
- TOX (thymocyte selection associated high mobility group box)
- SS18L1 (SS18L1, nBAF chromatin remodeling complex subunit)
- PLPPR5 (phospholipid phosphatase related 5)
- POU4F2 (POU class 4 homeobox 2)
- CDC50A (cell division cycle 50 P4-ATPase accessory subunit A)
- RET (ret proto-oncogene)
- EP300 (E1A binding protein p300)
- CDC42EP4 (CDC42 effector protein 4)
- TNIK (TRAF2 and NCK interacting kinase)
- MAP3K13 (mitogen-activated protein kinase kinase kinase 13)
- RABL3 (RAB, member of RAS oncogene family like 3)
- FZD4 (frizzled class receptor 4)
- EPHA3 (EPH receptor A3)
- DAB2IP (DAB2 interacting protein)
- PLCE1 (phospholipase C epsilon 1)
- CARMIL1 (capping protein regulator and myosin 1 linker 1)
- ZMYND10 (zinc finger MYND-type containing 10)
- P2RX7 (purinergic receptor P2X 7)
- CBFA2T2 (CBFA2/RUNX1 partner transcriptional co-repressor 2)
- WRAP73 (WD repeat containing, antisense to TP73)
- BMP7 (bone morphogenetic protein 7)
- IFT88 (intraflagellar transport 88)
- IGF2BP1 (insulin like growth factor 2 mRNA binding protein 1)
- STK26 (serine/threonine protein kinase 26)
- IFT20 (intraflagellar transport 20)
- PACSIN1 (protein kinase C and casein kinase substrate in neurons 1)
- TWF2 (twinfilin actin binding protein 2)
- CDC42EP1 (CDC42 effector protein 1)
- CDC42 (cell division cycle 42)
- SEMA4D (semaphorin 4D)
- PLXND1 (plexin D1)
- APBB1 (amyloid beta precursor protein binding family B member 1)
- NTRK2 (neurotrophic receptor tyrosine kinase 2)
- RAP2A (RAP2A, member of RAS oncogene family)
- A0A3Q2UD49

Identifier: GO:0031346
Synonyms: positive regulation of cell projection organisation; up regulation of cell projection organization; up-regulation of cell projection organization; upregulation of cell projection organization
Parent terms: is a regulation of cell projection organization; is a positive regulation of cellular component organization
Regulates: positively regulates cell projection organization
Child terms with annotated genes: positive regulation of neuron projection development (46); positive regulation of axonogenesis (25); positive regulation of dendrite morphogenesis (10); positive regulation of plasma membrane bounded cell projection assembly (63); positive regulation of neuron projection arborization (2); positive regulation of lamellipodium organization (17)
